Transcription factor: ABI5 (AT2G36270)
Organism: Arabidopsis thaliana
Source: AGRIS AtRegNet (part 2 of 2)

DAP-seq targets, PMID 27203113, continued:
GSTL3, AT1G45170, AT3G56275, AT1G64618, AT4G37480, RBP31, AT5G32610, AT2G19930, SK32, AT3G22440, CYCB2;3, EXPA2, LPR1, AT3G15420, AT1G03270, AT2G42975, AT1G18773, SKP2A, DTA2, ZFN1, AT1G76440, AT5G50460, AT1G01320, AT1G03730, WOX1,
HSFB3, CDF3, AT1G55690, AT1G25300, AT1G23300, ADT4, AT1G70782, AT4G16155, TPP, AT1G16850, FKF1, SNRK2.3, TOR1, AT4G04392, AT1G05805, AT2G45600, CDT1A, APT2, AT3G54790, AT3G17640, AT3G42086, OCT2, AT5G28262, PSBX, AT2G30766,
AT5G65600, AT3G61160, MES8, AT1G25390, AT4G33080, CIPK19, AT1G36185, AT5G29030, MYB102, AGO1, AT3G05260, AT1G16740, bHLH093, AT1G19394, LUP2, AT4G12980, AT1G67340, AT5G18470, AT5G67460, TRM5, AT3G33154, AT5G59760, ALPHA-VPE, AT5G66800, AT1G22180,
AT5G64735, CAO, ERF5, AT4G22290, HIS1-3, AT1G55525, AT1G75163, AT1G67400, AT3G63020, PEX11D, AT2G37470, AT5G54700, AT3G48950, AT4G03600, AT3G05425, AT2G40600, AT5G51900, KUOX1, AT4G37175, TRFL3, WRKY3, AT5G37250, AT1G49990, TPPE, RGP2,
AT3G62260, AT4G03800, AT5G67020, AT4G02660, AT5G53490, POD1, SRS5, AT3G20820, AT4G16500, scpl20, MC4, AT1G14430, AT5G41450, AT3G61900, AT3G06868, AT1G42530, AT2G45910, CYP78A7, FRS10, STY1, IQD5, AT5G15560, AT5G47380, CIPK9, Phox3,
SHL1, NAC080, MTACP-1, RMA2, AT3G44080, MYB105, SDG11, DIN10, ALDH10A9, CRR21, AT5G45840, HB53, AT1G25400, AT5G42610, AT3G53950, MIR172b, AT3G47543, LAS, AT3G30380, FIM1, AT5G63270, AT1G62181, AT5G17960, AT5G45790, AT3G52110,
AT5G10740, MAKR6, AT3G13980, SRG3, AT3G53400, AT4G28930, AT4G38495, AT1G75388, EXL3, TPPB, RAP2.6, AT2G22900, AT4G09620, AT3G12150, SEP3, AT1G37050, AT3G11560, AT4G29960, GulLO6, PC1, PAO3, PLL2, DREB2B, AT1G47655, AT5G15950,
AOX1D, RFC3, AT2G25430, DELTA-VPE, AAH, AT4G34480, AT1G55440, RHC1A, PEX12, YSL6, AT1G75770, AT5G43770, AT4G09630, AT2G38610, AT3G24927, AT1G60200, ACYB-2, AT1G10400, ZIM, CNI1, AT3G14595, NMT2, GATL3, CZF1, AGP4,
GRXS13, AT5G61820, BLH2, AT4G22730, DAD1, KAT2, RR18, CAT2, ABCI19, AT2G23390, AT5G11090, FLS1, AT4G12432, PSAO, AT2G47560, AT1G01830, Hrd1B, MGL, AT3G07025, RAB28, AT5G23470, AT5G64970, AT1G24010, AT5G33399, AT3G10580,
AT5G40340, AT2G17300, AAE14, LSH3, ERS, UGT84A3, RABA2c, AT2G41870, AT5G41420, AT1G15670, AT2G43795, AT3G59120, AT2G47710, AT2G18193, XT2, AT3G01322, AT5G27160, AT4G25870, UMAMIT22, NdhO, MLP329, BME3, AT3G53650, AT2G22460, AT1G53370,
AT2G30150, AT2G37435, PRK, YSL5, AT1G73850, AT1G19660, RIBA2, AT1G09480, AT4G11175, LCV2, AT3G06780, AT5G18407, AT2G40920, ROC7, MGT7, AHL18, CBF1, CDF1, AT3G07120, AT5G53570, AK-HSDH II, AT3G24180, MIR159a, ENP, AT5G63640,
AT1G47317, TKL, ECIP1, AT2G27420, AT5G41400, CNGC4, ANT1, OHP, AT2G39980, AT4G15620, WRKY23, AT3G60540, AT3G17520, AT1G22510, PSAH-1, AT4G16330, GLIP2, AT1G07500, AT3G24780, GCL1, CYP94B1, AT1G25460, FAR5, AT2G28140, ATLP-1,
AT3G15357, AT5G26840, AT5G66050, SLT1, CLC-B, AT5G14500, AT4G09120, XTH9, ETG1, AT5G20190, NodGS, TBL22, CSY3, AGF2, AT1G32630, AT3G53850, AT2G21300, AT1G56300, PAO5, ELO3, STY17, ERD5, IDL2, AT5G48560, AT5G11070,
AT2G21030, AT4G29905, AT4G07946, CRD1, AT5G42110, AT5G48500, AT3G56280, MYB112, AT3G62988, AT5G40290, SCL8, RPL23AA, ATSPO11-1, HB17, AT5G49370, MYB107, AT4G32760, AT3G51890, AT2G18540, AT1G59860, AT3G54000, LEA14, WIN2, AT1G23980, AT5G01250,
STE1, AT2G24360, AT5G37210, AT4G16490, AT3G36659, MIOX1, IBH1, CYSA, AT5G47800, AT2G07230, AT1G55365, PPCK2, ENODL17, AT4G25320, AT3G24517, AT1G27000, GBSS1, AT4G36850, AT1G02074, HB16, AT4G30350, AT2G05970, AT1G24130, UBC20, BRG2,
AT5G02570, AT4G26820, ALDH3I1, BS1, AGL66, AT3G53550, 4CL8, AT4G08873, AT2G19320, AT4G28405, OFP18, AT1G43886, NAM, AT5G35460, NF-YA3, AT3G14060, AT1G31310, G3Pp4, HB4, AT2G01900, TRP1, ROD1, AT2G40995, LAC1, NUDX25,
AT5G39350, AT5G10040, AT3G48980, AT2G42350, AT4G17440, AT4G36860, AT5G03710, AT5G21940, AT2G16760, AT3G51470, AO1, ABF3, ACA8, ATL5, WAVE5, CP12-1, AT3G51360, ATPMEPCRC, AT5G25100, AT1G72540, AT4G40070, COBL11, AT5G16210, TPPH, AT5G47530,
AT1G74840, AT5G46910, PSAN, AT3G25640, SULTR4;1, AT5G15510, AT5G56530, AT3G50380, AT3G26910, TSD2, AT5G50150, AT3G61270, CESA1, KAB1, AT2G14510, AT1G79780, PID, AZG1, AT4G36370, AT3G02340, AT1G78230, AT2G17680, BXL2, AT1G73570, AT3G05415,
PLC4, PRF5, AT4G36988, AT5G67290, AGP2, AT5G27460, ABI3, HIT3, AT1G21000, GolS2, PSAE-1, AT3G06840, ABI5, AT3G16850, PIRL4, MBD4, HXK3, AT3G25870, AT5G24220, AT4G12290, AT2G46308, AT1G04985, AT2G27090, AT3G56370, CYCP2;1,
AT4G03200, AT3G51250, AT4G07931, BNQ2, KP1, SUS1, CYP81D4, AT3G57890, NYC1, AT3G06590, AT5G25490, TZP, AT3G50625, AT1G42520, AT1G54850, AT3G29792, AT4G02110, HB40, NHD1, AT1G09750, AT3G18310, BBX31, MCM10, RABB1a, AT1G22870,
AT5G25280, AT5G21110, CAM2, AT2G15630, AT1G21975, AT2G24340, AFP3, ROPGEF6, AT5G07640, ALP, AT4G05523, AT5G33390, KEA5, AT4G15270, TAF8, AT1G26270, AT1G50880, VTE5, GLR2.4, AT4G01245, HPR, AT3G33163, AT1G28815, PME38, AT1G09520,
ALPHA DOX2, CRR3, CIPK1, GAMMA CAL1, AT5G16810, PIRL8, AT2G36630, SAUR21, UBC16, AT5G04460, RDM1, BPEp, AT1G75170, AT2G33180, AT1G56190, ARF19, AT2G20080, AT5G15190, AT5G01881, AT5G08430, KNAT4, KUP7, AT2G28330, AT3G04040, AT2G25270,
MIR405a, AT4G18950, PARVUS, UGE2, BR6OX2, ATS3, AT5G57070, BZR1, LHCB4.1, CYP86A4, GI, OTLD1, FUT3, JAR1, AT5G26990, AT5G40790, LPPgamma, AT1G49920, AT2G06180, AT5G02460, AT4G16190, SPT, AT2G47440, AT1G08210, AT5G36293,
AT5G09620, MSL5, AT1G68650, AT4G14620, RGL1, AT2G14430, ATCTH, ENODL1, AT1G11930, NFU1, AT3G05980, AT5G02220, LSH6, AT5G15910, AT1G05170, SWI1, AT5G25550, CDF2, AT5G47550, AT5G21960, UGE1, TSPO, AT4G19970, ALS3, TIR1,
LAC8, AT4G08330, AT3G22250, UBQ11, PDIL2-2, AT4G06609, AT5G39570, AT3G05835, AT1G79950, AT3G25160, AT4G37705, ALE1, AT2G36320, CKX5, AT2G33510, AT4G25620, AT4G17690, AT2G21720, bZIP, QRT2, AT5G05200, AT1G27860, GTE8, AT3G50895, ABCF2,
bZIP6, BTI3, AT1G78910, PERK14, AT3G27250, AT2G18010, AT4G24480, AT4G14270, UGT85A3, AT2G46940, AT5G50290, AT2G24020, AT1G27930, AT5G04000, MIR867, AT1G46554, AT4G36180, AT1G13930, EPC1, XTH33, GPAT5, DEL1, AT3G11402, ATAF1, SEP1,
RHA3B, VPS41, AT2G05133, SGR9, NRT2.3, AT4G25672, HAI2, RSZ21, AT5G55950, BHLH32, HOG1, AT5G65170, AT1G15450, YDA, CLS, AT2G06002, AT3G46450, AT5G65250, AT3G20680, MRL1, NEF1, PSY1, CBF4, AT2G48030, AT2G01600,
SCAMP2, FLA2, TIM10, MUG4, AT3G09540, GAI, PHT1;5, AT2G22590, AT3G20800, NET1A, AT2G44430, MAPKKK15, RBCS1A, p24delta5, CPA, UMAMIT9, AT4G30250, AT2G15555, AT1G12600, NAC062, cPT6, RCAR3, JAZ1, ABCB28, AT1G23070,
AT2G21860, AT5G59960, PTB1, AT5G39530, DET2, PME2, AT1G75810, AT3G55240, AT5G43100, AT1G21670, AT5G06990, AT3G13820, AT1G20280, AT5G61190, LHCA1, MCM4, AT5G17740, PRIN2, BBX32, AT2G03937, AT5G59480, CNX1, AT4G15390, AT2G34985, AT1G23440,
DRT112, AT3G07340, AT4G19550, AT5G44860, LBD42, CHIA, AT2G24420, AT5G60630, CHR5, TBL27, IBR5, WAK4, BAM4, AT4G21020, PHR1, PEL1, RH20, RLP56, HEME2, AT1G70870, AT1G10020, PIMT2, AT5G38460, PRSL1, ATG8G,
EMB2247, NAD-ME2, JMJ18, AT1G05520, AT4G33310, AT4G09060, AT1G22600, AT2G18240, BIM1, MRH6, ERF8, AT2G15017, ASY2, AT1G03070, ATCSA-1, DWF4, AT4G15470, AT5G56040, AT2G17860, AT1G60060, AT5G11700, CNGC3, AT4G12130, AT2G18670, AT2G41810,
MIZ1, AGL33, EULS3, DIN4, CYP94B3, AT1G14330, NST1, WCRKC2, AT1G23200, AFP1, BUB3.1, AT2G28810, SYN2, PLDP2, OXS2, AT1G73580, AT1G56040, AT3G42542, CPSRP54, AT2G06500, GH9A1, AT3G56580, SARD1, AT5G04880, AT3G15548,
ASPG1, AT5G01670, AT5G15120, CNX3, AT3G02315, AT1G08040, AT4G32020, AT3G55840, EXL4, AT2G17960, AT1G02030, AT1G08170, HMGB6, CS26, AT4G35720, AT2G42940, AT4G10507, FBA1, AT1G78070, AT2G37660, EFS, AT1G36925, RMA1, AT2G35859, AT1G25422,
PSBQA, AT3G63220, WRKY27, AT5G51800, GDU3, IDL3, ANTR2, LHCB2.2, AT3G63290, AT5G11990, AT1G01570, AT4G18090, LBD18, NAC066, GATL2, ABCF5, RAB1C, AT1G34580, AT4G37240, AT1G52610, SK20, AT1G77855, AT1G53163, AT4G23510, AT2G46290,
NAC019, LSM3A, AT1G53400, AT3G61930, SEX1, AT3G57720, AT3G21295, HVA22B, GALS3, AT5G01200, AT1G22850, ORP4C, ARPC3, AT4G33040, AT1G68350, EMB3126, AT2G19130, AT5G41060, OLEO1, NYE1, AT5G65370, AT4G38900, MIF1, AT5G63190, AT2G15320,
SK21, AT4G20830, HON4, AT3G11130, BKI1, SPL8, UPL6, PCL1, AT3G14840, SDF2, AT2G22510, UPL7, c-NAD-MDH1, AT4G36600, DER1, AT1G18130, AT5G37550, AT2G19410, AT2G18360, AT3G61290, AT3G54440, AT2G44500, SRF2, AT2G27229, AT5G17670,
AT3G57170, SS3, ADAP, NRS/ER, AT3G18860, PIN4, AGL17, AT2G21510, LHCB6, AT4G28260, AT4G26450, AT3G21600, AT3G49930, AT3G22410, AT1G63835, UGT78D1, CID6, AT3G48660, bZIP5, AT4G17800, AT2G40350, AT5G63930, HIPP21, AT2G34740, AT2G18876,
EDA31, CYP76C8P, DWF5, AT2G33160, EDR2, AT4G34660, NdhL, AT5G01075, NRT2.6, HEMA2, AT2G27590, HK5, AT2G07420, PUB26, AT2G35795, AT2G44130, AT1G12250, AT1G66553, RUS4, AT1G49490, AT3G44770, MIPS1, AT1G76210, ABCG11, EMB3147,
SDH2-1, CRF3, AT5G59740, AT2G06025, AT3G46720, CID12, AT4G27530, CBSX4, GPX6, AT3G16330, RR13, AT2G45750, AT1G48095, AT2G14350, MYB108, RHL41, AT4G03823, AT3G45450, AT1G19530, AT5G63130, MAKR1, AT1G70420, AT1G71450, AT4G32860, XLG2,
CGLD27, AT1G19970, UBQ10, MP, AT2G42760, ARO2, NAC047, LCR16, AT2G05290, AT2G16450, AT3G42792, TES, AT4G17560, WRKY2, AT5G41460, RPL3B, AT1G49952, ARLA1C, HSFB4, AT2G45630, LPR2, TCP9, AT4G40011, EXLA1, AT1G49870,
AT3G57540, AT1G59970, AT5G17900, GAMMA CAL2, AT1G07210, AT1G02810, AT4G25260, AT1G32740, AT4G37220, AT2G03080, AT3G07250, AT1G07820, AT2G41190, AT3G54800, AT2G37820, CYP97B3, AT4G20840, AT4G29200, AT2G23690, AT1G25510, AT4G33467, IPT5, ATCHX13, PSB29, ALB3,
AT3G48830, AT5G05220, FTM1, GXM2, MIR156c, PDS1, PHS1, ATTPPA, AT1G55700, AT3G06280, BETA-OHASE 2, AT1G78995, PUB24, MIPS3, AT1G28540, AT2G28940, AT1G21326, AT5G44060, AT5G02970, AT4G23740, RTNLB3, AT5G52390, AT4G18970, AT3G48515, TET4,
COL5, HON5, AT3G48240, KLCR2, AT1G47970, AT1G22160, AT3G55430, AT2G45720, AT3G05110, RKL1, AT1G28630, AHL19, AT1G13640, AMY3, AT5G23930, AT5G04760, AT4G11570, GBF2, AT4G16550, NF-YB13, AT1G61065, AT5G07090, ABCI14, AT1G02700, AT5G64541,
FHY1, AT2G41710, DDL, NDB3, AT4G33550, AT1G12423, AT1G26665, SWEET14, AT2G11852, DPE2, THH1, AT5G55135, AT1G27330, AT3G58140, AT5G24100, FLA18, SCC3, RTFL17, AT2G05690, DAN1, RLK4, UXS3, AT5G28300, AT1G47565, UMAMIT45,
AT5G24970, AT5G44310, AT1G73390, AT1G04290, AT4G17080, LSH1, AT1G37080, AT1G32120, LOH2, RPS2, EXPA16, AT4G23050, AT5G53220, AT1G21590, AT1G05870, PTR4, CLE40, AT1G21680, TTL4, ERL1, AT2G39851, PLDP1, EDA8, AT4G34290, FAP1,
AT3G14160, AHL22, AT1G62480, LRL2, AT5G42440, PLPB, AT4G07950, HSFA3, PMAT1, PME3, AT1G43310, HEC3, PDV1, FRO3, BMY3, AT1G01980, PDH-E1 BETA, TPPD, AT1G52590, AT5G07675, AT1G75590, PHB5, AT4G03437, AT3G57830, ABCC13,
GDPD4, RGF6, AT1G76290, AT5G19270, AT1G11010, IQD18, BAG2, AT4G16460, CSP3, AT1G11480, ARA-2, AT5G60190, AGP10, AT2G28780, MAX2, AT4G32330, RVE2, AT4G21926, AT3G22100, BAK1, AT2G01913, TOE3, MIR168b, AT5G28667, IPT1,
AT1G20823, AT2G36571, AT4G06497, AT1G03700, AT4G35690, AT1G20500, YLMG2, PPD1, AT5G23170, EXPA1, AT2G20724, CCD7, AT1G17400, SULTR1;2, FRA1, AT2G06908, AT4G20080, AT3G29630, AT1G12850, AT4G08022, RSL1, AT2G14940, AT4G29400, CH1, PUB18,
AT1G27461, AT2G41312, AT2G05765, AT3G50860, AT1G20015, NAC089, AT5G29090, MYBC1, AT1G71480, AT1G33600, AT2G24625, AGL104, ABCC4, AT4G12065, BBX29, VAB1, AT5G28463, AT5G01350, AT5G39000, AT1G69020, ASIL2, PI4K GAMMA 7, AT5G18450, AT4G25580, AT5G40670,
APRR2, AT3G10595, AT5G51830, PEI1, GLK2, AT5G31821, AT5G24940, AT4G38060, AT5G34868, RALFL19, GGPS4, TPS7, AT4G19380, AT5G22450, GT18, PTL, AT3G57970, AT1G22330, AT2G39865, AT3G46385, AT3G43291, AT1G27470, AT1G21830, NHL3, LHB1B1,
ISU1, MYB70, ANNAT3, DPA4, AT4G30150, AT3G59940, AT2G05790, AT4G27980, AT3G45950, MUR3, ZFHD1, MRL7-L, AT1G51355, LHCA3, AT3G03160, AT4G39952, AT5G27690, LCR19, AT5G30189, AT4G06700, AT2G26380, AT1G74448, TS1, GUT1, KCS1,
PEX22, AT3G31950, PAR1, AT2G17940, AT1G71840, AT3G31910, GAT1_2.1, TPC1, AT3G07940, AT3G57620, AT1G01390, DAA1, AT4G37130, AT4G20040, AT2G15950, AT1G52211, ATB' BETA, AGL44, MYB119, AT4G16790, ABCB21, AT4G32080, AT3G26510, ckl4, MYB43,
AT2G37800, AT2G37810, UGT71B5, RBL14, AT2G34450, COL1, CYP86A2, iqd15, AT3G44757, AT4G00780, AT3G14870, AT3G58630, TBL15, NCED9, AT4G05616, AT1G53180, AT3G22980, AT5G47020, TOM3, AT5G58900, AT1G80970, GH9A3, EMB2766, AT5G28926, RAV1,
AT4G08340, PS2, AT4G14740, GSTU19, HB18, DRP3B, GOS11, SIP3, AT1G26290, SLK2, AT3G11180, AT5G50175, AT1G49570, DFL1, AT2G43890, LON2, AT3G54804, AT4G37420, UGT71C4, HISN5B, AT5G63180, AT2G42750, AT3G60690, AT1G71110, MIR852,
AT3G33131, SRS, PGSIP5, AT4G34500, AT1G07795, AT2G17920, AT3G27870, AT4G39140, AT5G31804, AT5G03905, AT1G22403, SK13, AT5G57181, AT5G55040, AT2G47640, AT3G23080, AT4G31510, AT1G75600, VIM5, AT1G75760, AT1G24530, AT1G75530, AT4G22485, AT3G18170, AT1G30640,
MYB73, PRN, AT1G19210, AT4G34920, AT1G20925, KCO5, AT2G43200, AT1G50450, MIR825, AT3G28923, TAS3b, AT5G01740, CaS, AT4G26630, PRR3, AT2G47660, AT1G18900, MIR158b, LATE, AT4G31960, SHV3, AT3G60730, AT4G01110, AT5G65925, AT3G17250,
AT3G56570, COL4, AT5G47050, GLN1;5, AT3G24615, EDA12, ABCG43, AT1G47460, TDT, AT1G11230, AT2G44578, AT4G21903, FAR8, AT1G80230, AT4G20700, AT5G04270, UGT71C3, RCAR1, ABCA9, MTHSC70-2, AT1G05370, SOB3, AT3G13010, NPR1, TET2,
GIK, AT5G03140, Cpn60beta3, AT3G20015, EXPA4, PI4K GAMMA 4, BBX14, AT1G36880, AAE5, AT1G22750, IRX15, AT1G52800, AGP7, ABCG7, AT1G80850, NAC007, OST1, AT3G44380, ZKT, AT5G22788, AT5G59080, SBT4.13, AT4G06658, ABCG16, GH9C2,
AT2G01580, AT3G42690, AT5G27920, AT1G75710, CID9, emb2734, AT4G30310, AT3G13130, TROL, ADF3, AT5G12043, AT5G01380, AT2G44660, TIC, AT5G14370, AT5G26345, AT3G30410, AT1G30320, AT1G34100, CHR4, DJ1B, AT2G36220, BOA, AT5G28580, AT1G25570,
AT2G07711, AT5G65900, AT3G29110, AT4G06522, LURP1, AT5G18320, LIS, DREB2C, MS5, AT1G74929, AT3G22970, JAC1, AT3G30742, AT2G45820, UMAMIT29, AT2G45590, AT1G18610, AT1G63040, AT1G23340, DML2, AT5G49560, MAPKKK5, AT3G05400, AT3G13270, AT5G25240,
AT3G21320, AT2G25330, AT1G02550, SHN3, iqd32, GAPCP-2, PME61, AT2G23400, AT4G17718, AT2G23440, MMP, AT1G33612, AT5G41612, AT3G32896, AT5G49040, AT4G02860, ICME-LIKE2, HB-2, FER4, ACR6, AT1G72190, AT2G46995, TOC1, AT4G34220, AT2G27340,
AT5G32404, AT5G19390, XXT4, COR314-TM2, AT5G54540, AT3G43690, AT5G04010, AT2G34010, AT5G28730, SFH12, MTP11, AT5G31787, KNAT7, AT5G51390, UCP5, NFS1, SDH2-3, AT3G18950, CO, AT1G21440, OFP6, AT2G46300, ATG12A, AT5G03285, LCR32,
AT1G15970, AT1G52347, NTMC2T2.1, YCF37, AT1G07080, AT2G18490, EMB2279, TRM25, MENG, AT4G28140, AT5G62400, HIRA, BUG22, AT1G49560, AT5G22090, AT5G46890, LSH9, NDF5, ACR1, AT1G31030, ACR7, AT5G66590, AGL6, XT1, AT3G43320,
AT4G03340, AT5G61530, AT1G51400, AT3G53402, AT1G80440, AT2G05770, AT3G15280, AT4G31330, WIP2, OFP16, AT1G42655, GBF1, AT4G37700, AT5G08570, AT3G20160, AT5G66650, LEA, AT2G48020, FZL, PIN1, HB24, AT1G52415, NCED6, ACD1-LIKE, AT2G46910,
FBS1, p24beta2, AT5G11960, AT1G69800, SIB1, AT5G42677, TLP-3, AT3G06470, GALS2, AT3G61300, AT1G30820, AT3G06433, AT1G19680, AT2G28720, EXPB3, AT5G51490, AT5G64780, AT5G47070, AT1G10090, AT3G14330, LRL1, KMS2, AT2G37585, BAG7, PMEPCRF,
AT3G46570, AT2G25697, PBP1, VHP2;2, FRS8, OXP1, MT2B, AT1G50130, AT4G36820, AT3G32465, AT5G42050, SUFE2, TBL42, AT2G28920, AT4G17100, AT5G27800, CPL3, AT4G15960, PHS2, AT2G43120, AT1G73120, AT2G44060, AT1G23040, AT4G04590, AT1G13605,
AT1G22767, MEE67, AT5G53260, AT1G80555, AT3G60510, AT1G66180, LSF1, AFP2, AT3G52800, AT2G45380, AT1G18950, AT5G52890, AT1G53560, PSBW, AT1G29310, MIOX4, MEE16, BRCA2B, AT2G31790, ELF4-L1, AT4G39560, AT2G38820, HB-7, AT1G32890, GH3.1,
HCA2, HSP1, SYTD, AT3G13040, CSLA02, NTT, AT2G43240, AT5G35760, AT5G48610, AT4G32105, AT3G06750, PQL3, AT3G33058, TAF14, GLIP4, AT3G05858, AT5G52420, AGL67, PRK5, PERK10, AT1G30180, AT4G33820, PP2-A11, AT3G43540, TPR7,
AT5G22580, AT2G36200, AT2G18570, AT5G66580, FRA8, AT5G47225, AT1G18940, AT3G57880, AT5G41900, AT2G16670, SOL1, AT5G03980, AT1G09870, RLP38, HSFA1E, AT2G07806, UBP15, HCF107, NDB2, AT3G02590, GTL1, AT5G25840, AT2G39710, SDR5, AT3G51440,
AT1G27150, WRKY35, AT2G34990, CAX7, SUT2, MIR164c, 4CL1, ORP4A, AT3G52740, AT4G16470, AT3G56600, AT5G51930, RTFL8, AT4G14368, PUM21, IAA7, AT2G23755, AT1G78990, AT2G14378, CYP81D1, FSD1, AT1G44608, AT3G04140, AT2G15695, ABCG25,
AT2G37050, AT2G48090, AT3G12210, PUP4, AT3G21781, SEC3B, AT1G69080, AT3G10510, AT1G69460, AT5G67140, MIR408, AT1G20890, SAR1B, GAPCP-1, AT5G51270, GSTU18, WAKL4, AT4G11385, AT1G12451, AT4G36770, PLL4, AT1G64710, VND7, THIC, AT5G47420,
YLS2, AT3G45093, AT4G35130, AT1G60380, MYB85, AT1G08910, ASG1, GATA4, RABA4C, AIL6, AT3G58980, AT2G29500, AT5G65166, AT4G00342, PIF7, AT5G02550, AT5G03495, TAF6B, AT2G16490, AT3G44370, WOX4, AT4G30780, AT5G40590, NAC057, CYP81F3,
AT4G10730, HA5, AT2G12660, AT5G49152, AT1G23390, CYCD4;1, AT2G32360, SYP43, CRT1b, PUB9, YUC9, AT5G38200, CRT1a, AT4G23030, AT1G22490, AT3G03626, bZIP44, AT3G15200, AT3G59200, OBP3, HSF4, AT3G44230, UPL4, AT3G50910, XXT5,
AT3G30235, AT3G53040, ENODL11, AT2G36470, HIR2, AT5G66740, ECT8, AT2G22080, PORB, AT1G34420, AT5G08240, SUC1, WRKY51, MYB46, NAC032, AT5G23250, AT4G30470, AT2G01410, DEAR2, AT5G66985, AT4G23490, AT5G65590, AT1G64620, AT2G01275, AT3G26935,
AT5G11980, UMAMIT31, AT4G17975, AT2G37290, AT2G47780, AT4G08090, AT1G67700, AT5G49710, EXL2, AT4G08145, AT3G05600, SIRANBP, AT5G46874, AT1G47405, AT1G69610, AT4G39050, AT4G01883, AT2G19210, ALDH3H1, HTB11, Y14, AT1G18740, TCP17, AT2G43590, AT1G63290,
AT2G07716, PRA1.A3, AKN2, AT2G36430, AT5G26600, REN1, GPX8, TT4, AT5G19090, AT4G09830, CYP94C1, AT2G44735, NOL, AT3G16117, AT4G10955, AT5G50140, AT4G06686, PP2-A15, AT1G61590, AT1G58050, AT2G01023, YUC5, KCS3, HSFC1, AT3G15090,
AT4G19420, AT1G14200, AT5G53140, TAPX, PD1, AT1G21510, AT5G66330, AT3G14240, AT1G19330, TET14, WRKY65, CALS5, AT5G12270, ARI6, MYB33, AT2G30700, SUE4, AST91, AT5G09445, PEN3, AT5G03250, UMAMIT11, AT1G02110, ABI4, AT5G67455,
AT2G03980, AT5G58160, AT2G13720, AT5G37490, AT2G30000, PSBO2, AT5G05530, SOBIR1, AT5G65320, AT4G16770, IAA18, PLP9, AT2G03570, AT1G30720, AT1G73885, PTAC13, AT3G29720, FEI2, LYK5, AT5G35540, AT3G01870, AT1G02813, AT4G24231, IRX14-L, PGP1,
AT1G77280, AT3G16415, AT5G05840, AT2G14878, AT3G63460, AT3G27210, AT3G03440, AT2G03700, AT3G49796, HSA32, AT3G60780, AT5G57230, AT2G40120, AHG1, STR18, SPS3F, AT4G15080, AFR, AT5G03220, AT5G01480, EX1, AT5G29560, ABCA11, AT3G59470, HHP3,
AT3G61260, AT2G37480, AT5G55970, AT1G20030, AT4G15955, AT1G49000, AT4G00840, PCK2, AGO2, GPRI1, AT5G20600, CCR1, AT1G20230, AT1G20967, AT1G20270, AT5G42825, MAP18, AT5G33624, FMO GS-OX1, AT5G65840, BAM1, AT2G47540, AT1G78450, CLE43, AT3G13740,
NPC1, HCAR, ERF6, WRKY47, F8H, AT5G16120, AT3G46490, AT5G16340, AT5G27944, SDR2, AT3G14890, AT1G12570, AT3G08885, TMAC2, XTH28, AT4G01810, AT5G51740, AT1G01240, WNK6, AT5G24810, AT3G50850, AT1G07030, UGT71C1, BRI1, ERF2,
AT2G32020, TPS11, LPPepsilon1, AT2G17295, AT2G09910, AT2G42560, CHX15, AT2G24550, AT3G21140, RVE1, AT1G02816, AT3G30220, XXT3, AT5G02160, AT5G47660, AT1G72820, SUC5, AT1G44000, KCS2, TIM17-1, AT5G28056, LTP3, EMB269, AT3G52480, AT3G54500,
AT1G68470, HMGB3, ALY1, AT5G09890, ABCC5, AT4G29780, AT1G10220, KCS10, AT4G18815, AT1G64380, AT1G18460, AT1G07850, AT5G65300, EDA6, AT3G13525, AT1G70949, AT5G56100, AT2G19803, AT5G37710, AT2G39270, AT5G64250, AT3G15910, HB28, DEG4, AT1G52615,
ST4A, AT1G56220, AT2G45040, AT1G53970, AT1G53340, AT3G45180
